# SGC-UBD253

Organism: Homo sapiens
Source: Probes & Drugs

Targets (5):
- USP16 (ubiquitin specific peptidase 16): biochemical pActivity 5.89
- USP3 (ubiquitin specific peptidase 3): biochemical pActivity 4.96
- HDAC6 (histone deacetylase 6): cellular pActivity 5.72
- USP5 (ubiquitin specific peptidase 5): biochemical pActivity 5.22
- ISG15 (ISG15 ubiquitin like modifier): cellular pActivity 5.72
